# GTF2I (general transcription factor IIi)

Organism: Homo sapiens
Source: ChEA3 tissue library, urinary
Content: genes co-expressed with the factor in samples of this tissue

Co-expressed genes (300):
CCSER1, ZFP62, ZNF655, ZNF33A, ZMYM2, RP11-255H23.2, ZKSCAN1, PTPN13, SPG11, LONP2, ARID2, ZNF846, ZNF91, TBX3, ZNF737, ZNF33B, TRAK1, SCAF11, NF1, MAML3, ZNF211, SPDYE8, TP53BP1, NPEPPS, IPO5P1,
OXR1, STK32A, GS1-165B14.2, FER1L4, MECOM, PGAP1, RP11-507K12.1, AGO4, ARID1B, CROT, ARFGEF3, SORL1, RPL37P1, ZNF776, JMJD7-PLA2G4B, ADNP, ANKRD50, SLC35E2B, ADAM10, CTNND1, ZNF160, SGPL1, FRY, IKZF2, ZDHHC20,
DGKH, ZNF528, NFAT5, SLC68A2P, MSI2, RP5-1049G16.4, CRIPTOP5, POLR2J2, ZNF440, ZNF252P, ZNF248, RP1-315G1.1, ZNF808, SERINC5, PBX1, ATP8B1, SDR42E1, KMT2C, BRAF, TRERF1, TANC2, BNIP3P26, PCMTD2, CHD6, KARS1P1,
SOS1, BPTF, ACOXL, SMG1, ZNF552, USP34, AP000769.1, SMG1P1, EXOC4, SPDYE16, ZNF439, HECTD2, PLEKHH1, LNPEP, CENPUP2, ST3GAL5, DHRS2, ARHGAP32, TET3, TMEM168, TIA1, SAMD12, RP11-420A21.1, ZNF107, RP1-95L4.2,
CMYA5, AC007000.10, YLPM1, ZNF626, RP11-631M21.7, ARFGEF1, OGA, CTD-2331H12.5, STON2, WASH5P, CDC42EP3P1, RP11-995C19.2, MAPK10, ZNF561, OMG, ENTPD3, CICP14, LCOR, NDUFS5P1, CD46, ZNF816, ZNF75BP, NCOA2, FAM174B, ZBTB1,
BTBD16, BNIP3P39, USP31, TMC7, ATOSA, ZNF436, ZNF321P, GAPDHP42, WDR74, GCNT4, ATP9A, OGT, CYP19A1, ZNF254, CFAP44, DOCK1, ZNF586, SHROOM2, ATF7IP, BNIP3P8, MBTD1, RP11-22B10.3, ZNF708, MRTFB, TOP2B,
ZNF84, BNIP3P10, RAB11FIP1P1, RP11-798G7.4, TNKS2, FAT1, BRWD1P3, GAREM1, MKLN1, ZNF320, INTS3, RBL2, KRTAP5-7, BNIP3P42, VPS13D, PAPOLA, ANKMY1, PTK2, SPDYE10, SP1, ACTR3C, MLH3, TET2, ZNF417, CTD-2062A1.2,
RPS27P1, DDX18P5, UBN2, BLTP1, RP11-556O9.4, CHD9, VPS13C, ZNF443, MARK3P1, IQANK1, ZNF680, PIK3C2B, KDM5B, UGT1A13P, PUM2, GS1-124K5.2, ZNF75D, ACP6, TBL1XR1, EXOC7, ZNF43, DDI2, PSMD10P1, ZNF41, FBXW8,
CYP4F12, INSYN2A, ZNF662, DENND2D, ABCC5, MINDY2, TMEM63A, VWA8, VPS13B, MON2, SPDYE3, FAM111A, OR5P2, FBXL4, SYTL2, RP11-1023L17.1, LIMD1, AKAP9, CYP4Z2P, PCGF3, RALGAPB, ERBB3, VPS8, LRBA, SMG1P5,
ZNF638, SPICE1, ZNF736, CMTR2, ZDHHC21, AC006461.2, CASD1, BAZ2B, INPP4B, GRHL2, TRIM66, UBXN2B, ZBED5, RP11-22C11.1, FARP2, PPFIBP2, NAALADL2, RP11-351O1.4, DMTF1, FRG1KP, LYPD6B, KTN1, FAM219B, PAN3, BNIP3P25,
TULP4, WDR27, PATJ, ZNF682, ZNF587B, AKAP11, SLC23A2, ZNF69, RP11-123C21.2, TP53INP1, ZNF292, ZNF12, ZNF83, COX6CP18, SLC38A2, WDFY3, SMG1P3, OR5P3, SMAD6, COX6CP14, TMEM198B, CTD-2331H12.8, CH17-258A22.4, SESTD1, KRTAP5-9,
RP11-8L18.3, INPP4A, AHSA2P, AC004980.10, VIPR1, ARL4AP1, ZNF704, SNX13, NIPAL2, KRIT1, TNKS, RP11-705C15.2, RP11-332O19.2, KRR1P1, ZNF780B, POLI, AVL9, COL4A5, NYNRIN, SLC26A5, ICA1, RPL18P10, BMP3, KIAA0753, NUMA1
